lung disease
Caenorhabditis elegans, Alliance of Genome Resources disease annotations

A lower respiratory tract disease in which the function of the lungs is adversely affected by narrowing or blockage of the airways resulting in poor air flow, a loss of elasticity in the lungs that produces a decrease in the total volume of air that the lungs are able to hold, and clotting, scarring, or inflammation of the blood vessels that affect the ability of the lungs to take up oxygen and to release carbon dioxide.

Identifier: DOID:850
Synonyms: LUNG DISEASE, NON-SPECIFIC; lung diseases; Pulmonary Disease; pulmonary diseases
Parent terms: is a lower respiratory tract disease
Child terms with annotated genes: respiratory failure (74); pulmonary alveolar microlithiasis (1); pulmonary alveolar proteinosis (2); newborn respiratory distress syndrome (21); alpha 1-antitrypsin deficiency (3); cystic fibrosis (58); acute chest syndrome (4); obstructive lung disease (313); middle lobe syndrome (1); bronchiolitis (6); pulmonary tuberculosis (42); interstitial lung disease (163); lymphangioleiomyomatosis (17); scimitar syndrome (2); pneumonia (83); pulmonary artery disease (21); pulmonary hypertension (175); Lung Injury (99); Pulmonary Atelectasis (1); Lung Neoplasms (430); Fungal Lung Diseases (52); Bacterial Lung Diseases (28); pulmonary eosinophilia (1)
Further genes annotated only to more specific terms: 690
Evidence codes: IEA electronic annotation

Associated genes (171):
- cyp-35A1: marker via orthology, IEA based on Cyp2b1 (Rno)
- C28G1.6: implicated via orthology, IEA based on MEFV (Hsa)
- cnp-2: marker via orthology, IEA based on MUC1 (Hsa)
- unc-105 (Degenerin-like protein unc-105): marker via orthology, IEA based on Scnn1a (Rno), Scnn1b (Rno), Scnn1g (Rno)
- C55C3.1: implicated via orthology, IEA based on LBP (Hsa)
- asic-2: marker via orthology, IEA based on Scnn1a (Rno), Scnn1b (Rno), Scnn1g (Rno)
- fis-1: marker via orthology, IEA based on Fis1 (Rno)
- got-1.2: marker via orthology, IEA based on Got1 (Rno)
- C53D5.5: marker via orthology, IEA based on Ggt5 (Rno)
- let-23: implicated via orthology, IEA based on Erbb2 (Rno) | marker via orthology, IEA based on EGFR (Hsa), Egfr (Rno)
- eat-3: marker via orthology, IEA based on Opa1 (Rno)
- cyp-33A1: marker via orthology, IEA based on Cyp2b1 (Rno)
- cyp-36A1: marker via orthology, IEA based on Cyp2b1 (Rno)
- cyp-34A1: marker via orthology, IEA based on Cyp2b1 (Rno)
- cyp-14A1: marker via orthology, IEA based on Cyp2b1 (Rno)
- arx-2: marker via orthology, IEA based on ACTR2 (Hsa)
- cyp-35D1: marker via orthology, IEA based on Cyp2b1 (Rno)
- fis-2: marker via orthology, IEA based on Fis1 (Rno)
- gpx-3: marker via orthology, IEA based on Gpx3 (Rno)
- gst-10: implicated via orthology, IEA based on GSTP1 (Hsa); IEA based on GSTM1 (Hsa)
- F25D1.3: marker via orthology, IEA based on Il17c (Rno), Il17f (Rno)
- hsp-4: marker via orthology, IEA based on Hspa5 (Rno)
- cyp-34A5: marker via orthology, IEA based on Cyp2b1 (Rno)
- akt-1: marker via orthology, IEA based on Akt1 (Rno)
- xnp-1: marker via orthology, IEA based on ATRX (Hsa)
- rcs-1: implicated via orthology, IEA based on MEFV (Hsa)
- hog-1: marker via orthology, IEA based on Shh (Rno)
- Y7A9A.1: marker via orthology, IEA based on Ggt5 (Rno)
- hmg-1.2: marker via orthology, IEA based on Hmgb1 (Rno)
- W01C8.5: marker via orthology, IEA based on Thbd (Rno) | implicated via orthology, IEA based on THBD (Hsa)
- srp-6: implicated via orthology, IEA based on SERPING1 (Hsa)
- cyp-33C4: marker via orthology, IEA based on Cyp2b1 (Rno)
- gst-1: implicated via orthology, IEA based on GSTP1 (Hsa)
- srp-2: marker via orthology, IEA based on SERPINE1 (Hsa); IEA based on SERPINE1 (Hsa), Serpine1 (Rno) | implicated via orthology, IEA based on SERPING1 (Hsa), Serpine1 (Rno)
- skpo-2: implicated via orthology, IEA based on MPO (Hsa)
- daf-9: marker via orthology, IEA based on Cyp2b1 (Rno)
- F56A4.3 (GST N-terminal domain-containing protein): implicated via orthology, IEA based on GSTP1 (Hsa)
- cri-2: implicated via orthology, IEA based on Timp2 (Rno)
- K03B8.6: implicated via orthology, IEA based on Mmp9 (Rno) | marker via orthology, IEA based on MMP9 (Hsa), Mmp9 (Rno)
- sex-1: marker via orthology, IEA based on Pparg (Rno)
- zmp-5 (Peptidase metallopeptidase domain-containing protein): implicated via orthology, IEA based on MMP1 (Hsa) | marker via orthology, IEA based on Mmp2 (Rno)
- cyp-34A2: marker via orthology, IEA based on Cyp2b1 (Rno)
- grd-2: marker via orthology, IEA based on Shh (Rno)
- atf-7: marker via orthology, IEA based on CREB5 (Hsa)
- dach-1: marker via orthology, IEA based on Cyp2b1 (Rno)
- ctl-1: marker via orthology, IEA based on Cat (Rno) | implicated via orthology, IEA based on CAT (Hsa), Cat (Rno)
- grd-11: marker via orthology, IEA based on Shh (Rno)
- acn-1: implicated via orthology, IEA based on ACE2 (Hsa), Ace (Rno) | marker via orthology, IEA based on Ace (Rno), Ace2 (Rno)
- ire-1: marker via orthology, IEA based on Ern1 (Rno)
- ver-4: marker via orthology, IEA based on Kdr (Rno) | implicated via orthology, IEA based on Flt1 (Rno)
- cyp-35A5: marker via orthology, IEA based on Cyp2b1 (Rno)
- gpx-4: marker via orthology, IEA based on Gpx3 (Rno)
- eya-1: marker via orthology, IEA based on Eya1 (Rno)
- cyp-14A5: marker via orthology, IEA based on Cyp2b1 (Rno)
- grd-1: marker via orthology, IEA based on Shh (Rno)
- zig-4: marker via orthology, IEA based on CNTN2 (Hsa)
- C07E3.9 (Phospholipase A2): marker via orthology, IEA based on Pla2g2a (Rno)
- cyp-33E1: marker via orthology, IEA based on Cyp2b1 (Rno)
- ced-3: implicated via orthology, IEA based on CASP7 (Hsa) | marker via orthology, IEA based on Casp3 (Rno), Casp8 (Rno)
- nsy-1: marker via orthology, IEA based on Map3k5 (Rno)
- cyp-34A7 (CYtochrome P450 family): marker via orthology, IEA based on Cyp2b1 (Rno)
- ced-9: marker via orthology, IEA based on Bcl2 (Rno)
- cyp-23A1: marker via orthology, IEA based on Cyp2b1 (Rno)
- cyp-34A10: marker via orthology, IEA based on Cyp2b1 (Rno)
- ctl-3: marker via orthology, IEA based on Cat (Rno) | implicated via orthology, IEA based on CAT (Hsa), Cat (Rno)
- pak-1: implicated via orthology, IEA based on Pak1 (Rno)
- ZK1240.2 (RING-type domain-containing protein): implicated via orthology, IEA based on MEFV (Hsa)
- C06E8.5: implicated via orthology, IEA based on LBP (Hsa)
- ptc-3: marker via orthology, IEA based on Ptch1 (Rno)
- ador-1: implicated via orthology, IEA based on Adora1 (Rno), Adora2a (Rno)
- cyp-35A4: marker via orthology, IEA based on Cyp2b1 (Rno)
- srp-8: marker via orthology, IEA based on SERPINE1 (Hsa) | implicated via orthology, IEA based on SERPINC1 (Hsa), SERPING1 (Hsa)
- cyp-34A8: marker via orthology, IEA based on Cyp2b1 (Rno)
- F01G10.10: implicated via orthology, IEA based on LBP (Hsa)
- cyp-35A3: marker via orthology, IEA based on Cyp2b1 (Rno)
- gst-25: implicated via orthology, IEA based on GSTP1 (Hsa)
- cyp-33C7: marker via orthology, IEA based on Cyp2b1 (Rno)
- T19C3.5: implicated via orthology, IEA based on LBP (Hsa)
- cyp-34A6: marker via orthology, IEA based on Cyp2b1 (Rno)
- unc-8: marker via orthology, IEA based on Scnn1a (Rno), Scnn1b (Rno), Scnn1g (Rno)
- asic-1: marker via orthology, IEA based on Scnn1a (Rno), Scnn1b (Rno), Scnn1g (Rno)
- pha-4: marker via orthology, IEA based on Foxa1 (Rno)
- mif-1: implicated via orthology, IEA based on MIF (Hsa), Mif (Rno) | marker via orthology, IEA based on MIF (Hsa)
- trpa-1: implicated via orthology, IEA based on Trpa1 (Rno)
- del-4: marker via orthology, IEA based on Scnn1a (Rno), Scnn1b (Rno), Scnn1g (Rno)
- tol-1: implicated via orthology, IEA based on Tlr4 (Rno)
- cyp-35A2: marker via orthology, IEA based on Cyp2b1 (Rno)
- cyp-33C5: marker via orthology, IEA based on Cyp2b1 (Rno)
- cyp-33C2: marker via orthology, IEA based on Cyp2b1 (Rno)
- exc-14: marker via orthology, IEA based on Mul1 (Rno)
- cyp-33B1: marker via orthology, IEA based on Cyp2b1 (Rno)
- gnrr-4: marker via orthology, IEA based on F2rl1 (Rno)
- F53H4.6: implicated via orthology, IEA based on ERCC6 (Hsa)
- ZK1240.3: implicated via orthology, IEA based on MEFV (Hsa)
- mec-4: marker via orthology, IEA based on Scnn1a (Rno), Scnn1b (Rno), Scnn1g (Rno)
- fzo-1: marker via orthology, IEA based on Mfn1 (Rno), Mfn2 (Rno)
- csp-3: marker via orthology, IEA based on Casp8 (Rno)
- cyp-33C6: marker via orthology, IEA based on Cyp2b1 (Rno)
- ceh-34: marker via orthology, IEA based on SIX1 (Hsa)
- wrt-7: marker via orthology, IEA based on Shh (Rno)
- cyp-14A2: marker via orthology, IEA based on Cyp2b1 (Rno)
- ptc-1: marker via orthology, IEA based on Ptch1 (Rno)
- abt-4: implicated via orthology, IEA based on ABCA3 (Hsa)
- xpd-1: implicated via orthology, IEA based on ERCC2 (Hsa)
- cav-1: marker via orthology, IEA based on Cav1 (Rno)
- xpb-1 (General transcription and DNA repair factor IIH helicase/translocase subunit XPB): implicated via orthology, IEA based on ERCC3 (Hsa)
- ctl-2: marker via orthology, IEA based on Cat (Rno) | implicated via orthology, IEA based on CAT (Hsa), Cat (Rno)
- pat-3: implicated via orthology, IEA based on Itgb2 (Rno)
- del-1: marker via orthology, IEA based on Scnn1a (Rno), Scnn1b (Rno), Scnn1g (Rno)
- skpo-1: implicated via orthology, IEA based on MPO (Hsa)
- csb-1: implicated via orthology, IEA based on ERCC6 (Hsa)
- let-756: implicated via orthology, IEA based on Fgf2 (Rno)
- srp-7: implicated via orthology, IEA based on SERPINC1 (Hsa), SERPING1 (Hsa)
- hsp-3: marker via orthology, IEA based on Hspa5 (Rno)
- cyp-33E2 (CYtochrome P450 family): marker via orthology, IEA based on Cyp2b1 (Rno)
- cyp-35B3: marker via orthology, IEA based on Cyp2b1 (Rno)
- cyp-33C11: marker via orthology, IEA based on Cyp2b1 (Rno)
- ver-3: marker via orthology, IEA based on Kdr (Rno) | implicated via orthology, IEA based on Flt1 (Rno)
- zmp-3 (Matrix metalloproteinase-C): implicated via orthology, IEA based on Mmp9 (Rno)
- cyp-33C12 (CYtochrome P450 family): marker via orthology, IEA based on Cyp2b1 (Rno)
- ZK1240.1 (RING-type domain-containing protein): implicated via orthology, IEA based on MEFV (Hsa)
- cyp-35B1: marker via orthology, IEA based on Cyp2b1 (Rno)
- deg-1 (Degenerin deg-1): marker via orthology, IEA based on Scnn1a (Rno), Scnn1b (Rno), Scnn1g (Rno)
- cyp-33C9: marker via orthology, IEA based on Cyp2b1 (Rno)
- egrh-2 (C2H2-type domain-containing protein): marker via orthology, IEA based on Egr1 (Rno)
- gsnl-1: marker via orthology, IEA based on Gsn (Rno)
- egrh-1: marker via orthology, IEA based on Egr1 (Rno)
- cyp-14A4: marker via orthology, IEA based on Cyp2b1 (Rno)
- pvf-1 (Platelet-derived growth factor (PDGF) family profile domain-containing protein): marker via orthology, IEA based on Pdgfb (Rno)
- C03H5.4: marker via orthology, IEA based on Pla2g2a (Rno)
- mlt-7: implicated via orthology, IEA based on MPO (Hsa)
- cec-1 (Chromo domain-containing protein cec-1): marker via orthology, IEA based on CBX7 (Hsa)
- F56A4.4: implicated via orthology, IEA based on GSTP1 (Hsa)
- hpl-1: implicated via orthology, IEA based on CBX5 (Hsa)
- cyp-33C3: marker via orthology, IEA based on Cyp2b1 (Rno)
- gst-23: implicated via orthology, IEA based on GSTM1 (Hsa); IEA based on GSTP1 (Hsa)
- exo-3 (DNA-(apurinic or apyrimidinic site) endonuclease;exodeoxyribonuclease III): marker via orthology, IEA based on Apex1 (Rno)
- nab-1: marker via orthology, IEA based on PPP1R9B (Hsa)
- timp-1: implicated via orthology, IEA based on Timp2 (Rno)
- gst-41: implicated via orthology, IEA based on GSTP1 (Hsa)
- C05C9.1: implicated via orthology, IEA based on LBP (Hsa)
- dep-1: marker via orthology, IEA based on PTPRB (Hsa)
- ceh-33: marker via orthology, IEA based on SIX1 (Hsa), Six1 (Rno)
- zmp-2: implicated via orthology, IEA based on Mmp9 (Rno)
- cyp-35C1: marker via orthology, IEA based on Cyp2b1 (Rno)
- cyp-33C1: marker via orthology, IEA based on Cyp2b1 (Rno)
- Y45G12C.3: implicated via orthology, IEA based on GSTP1 (Hsa)
- cyp-35B2: marker via orthology, IEA based on Cyp2b1 (Rno)
- gpx-5: marker via orthology, IEA based on Gpx3 (Rno)
- eat-6: implicated via orthology, IEA based on Atp1a2 (Rno)
- xdh-1: marker via orthology, IEA based on Xdh (Rno)
- elt-1: marker via orthology, IEA based on Gata2 (Rno)
- ver-1: marker via orthology, IEA based on Kdr (Rno) | implicated via orthology, IEA based on Flt1 (Rno)
- wrt-4 (Warthog protein 4 N-product): marker via orthology, IEA based on Shh (Rno)
- gsr-1: marker via orthology, IEA based on Gsr (Rno)
- Y46B2A.3: marker via orthology, IEA based on MUC1 (Hsa)
- adah-1: marker via orthology, IEA based on Ada (Rno)
- cyp-33C8: marker via orthology, IEA based on Cyp2b1 (Rno)
- ZK1240.9: implicated via orthology, IEA based on MEFV (Hsa)
- akt-2: marker via orthology, IEA based on Akt1 (Rno)
- cyp-34A9: marker via orthology, IEA based on Cyp2b1 (Rno)
- mec-10 (Degenerin mec-10): marker via orthology, IEA based on Scnn1a (Rno), Scnn1b (Rno), Scnn1g (Rno)
- let-363: implicated via orthology, IEA based on MTOR (Hsa)
- F15E6.6: marker via orthology, IEA based on Xdh (Rno)
- F43C11.8: implicated via orthology, IEA based on MEFV (Hsa)
- tkr-2: implicated via orthology, IEA based on Tacr1 (Rno)
- gad-3: marker via orthology, IEA based on Xdh (Rno)
- octr-1: marker via orthology, IEA based on Adra2a (Rno)
- zmp-6 (Peptidase metallopeptidase domain-containing protein): marker via orthology, IEA based on MMP7 (Hsa), Mmp7 (Rno)
- sek-1: marker via orthology, IEA based on MAP2K3 (Hsa)
- hpl-2: implicated via orthology, IEA based on CBX5 (Hsa)
